GO term: protein linear polyubiquitination
Species: Sus scrofa
Database: Gene Ontology annotations
Description: A protein ubiquitination process in which a linear polymer of ubiquitin, formed by the amino-terminal methionine (M1) of one ubiquitin molecule and by the carboxy-terminal glycine (G76) of the next, is added to a protein.
Identifier: GO:0097039
Parent terms: is a protein polyubiquitination
Aspect: biological process
Evidence codes: IBA biological aspect of ancestor; IEA electronic annotation

Genes annotated directly (3):
- RBCK1 (RANBP2-type and C3HC4-type zinc finger containing 1): involved in, IEA
- RNF31 (ring finger protein 31): involved in, IBA; IEA
- SHARPIN (SHANK associated RH domain interactor): involved in, IEA
